Organism: Xenopus tropicalis
Source: Alliance of Genome Resources disease annotations
Evidence codes: IEA electronic annotation

Associated genes (1):
- coq2 (coenzyme Q2 4-hydroxybenzoate polyprenyltransferase): implicated via orthology, IEA based on COQ2 (Hsa); IEA based on COQ2 (Sce), Coq2 (Dme)

Disease: primary coenzyme Q10 deficiency 1
A primary coenzyme Q10 deficiency that has material basis in an autosomal recessive mutation of the COQ2 gene on chromosome 4q21.22-q21.23.
Identifier: DOID:0070238
Synonyms: coenzyme Q deficiency 1; COQ10D1; CoQ deficiency 1; primary CoQ10 deficiency 1; ubiquinone deficiency 1
Parent terms: is a coenzyme Q10 deficiency disease
